resistance to chemicals: decreased (p-chloromercuribenzoic acid)
Saccharomyces cerevisiae S288C, Saccharomyces Genome Database phenotype annotations

Parent terms: is a resistance to chemicals: decreased

Genes whose perturbation gives this phenotype (2):
- BRE1 (E3 ubiquitin-protein ligase BRE1): null, large-scale survey PMID:10407277
- RCY1 (Rcy1p): null, large-scale survey PMID:10407277
